Organism: Homo sapiens
Source: Enrichr library Rummagene transcription factors
Set type: gene sets mined from supplementary tables of open-access papers
Resource: https://rummagene.com/

Genes (106):
ABTB2 C1QB C3AR1 CAPN2 CAPZA1 CCDC82 CCL2 CCR1 CD274 CD300C CD38 CFAP36 CHCHD3 CHST12 CNDP2 COMMD8 CSF1R CSRNP1 DIP2B E2F2 EEF1A1 EEF1A1P5 EPB41L3 FCN1 FCN2
GORASP1 GPBAR1 GRN GSKIP GTPBP2 IFI44 IFI44L IFIH1 IFIT1 IFIT1B IFIT2 IL27 IRF5 JUP KIAA0319L KIAA1958 LAG3 LY6E MATCAP1 MDK MLKL MYOF NAGA NAGK NAPA
NCOA7 NRROS OAS1 OR52K1 OR52K2 ORM1 ORM2 OSBPL5 P2RY6 PARP9 PERM1 PHF11 PIK3R2 PLEC PLEKHO2 PLXNB2 PNPT1 PPM1K RBCK1 RGS12 RNF213 RNF31 RNH1 RPL3 RPL4
RPL5 RPS23 RPS3 RUBCN SAMD4A SCIMP SDC3 SHISA5 SIGLEC14 SIGLEC5 SLC35B2 SMTNL1 SP100 SPTLC2 SRC TBC1D8 TCN2 TDRD7 TMEM150B TNK2 TOR1B TRIM14 TRIM25 TRIM6 TTYH3
UBQLNL UTRN WARS1 XAF1 ZC3HAV1 ZNF496

Set: PMC8144425-41467 2021 22930 MOESM4 ESM.xlsx-Fig 5C Post-Viremia-ATF5 ATF5
Study: PMC8144425
